Organism: Gallus gallus
Source: Gene Ontology annotations
Aspect: biological process
Evidence codes: IDA direct assay; IEA electronic annotation

Genes annotated directly (1):
- GCSH (glycine cleavage system protein H): involved in, IDA PMID:3522581

Genes annotated directly: involved in, IEA (4):
- LIPT2 (lipoyl(octanoyl) transferase 2 (putative))
- NDUFAB1 (NADH:ubiquinone oxidoreductase subunit AB1)
- LIPT1 (lipoyltransferase 1)
- LIAS (lipoic acid synthetase)

GO term: protein lipoylation
The lipoylation of peptidyl-lysine to form peptidyl-N6-lipoyl-L-lysine.
Identifier: GO:0009249
Synonyms: peptidyl-lysine lipoylation; protein-lipoic acid cofactor linkage
Parent terms: is a peptidyl-lysine modification; is a protein maturation
